FOXR1 (forkhead box R1)
Homo sapiens, ChEA3 tissue library, cervix

Content: genes co-expressed with the factor in samples of this tissue

Co-expressed genes (300):
SLC25A47, GFRA4, RP11-496I2.8, ZPBP, IL17C, LSMEM2, H2AC4, OOSP1P1, RPS20P31, CTD-2200P10.3, AC006483.5, RP11-201O14.2, RP5-1173P7.1, RP11-384A12.1, PRAMENP, SLC22A6, AC108059.2, RSPH6A, SLC26A6, RP11-216M21.1, KLHDC4, SBF1, RAB26, CCDC34P1, LSM6P2,
SPMIP10, EIF5AP3, RP13-766D20.1, RP11-452D2.2, MVD, MAMDC4, C16orf90, GMPPB, HES1, SLC39A13, RP11-1029M24.4, H4C2, FBXL9P, RP11-644F5.12, OR4D1, DNASE1L2, RP11-330C7.4, RP1-69E11.3, H2AC7, TRBV14, RP1-118J21.24, CA15P1, ZSWIM4, AC007136.1, CACNG1,
CSRNP1, GTSF1L, PHOX2A, H4C5, PROB1, GS1-124K5.10, NCAPH2, CHTF18, TPRA1, FABP5P5, UAP1L1, PEX11G, SMPD4P1, EIF1P2, HBZP1, CH507-254M2.6, OR4F3, BBC3, RNF225, TAS1R3, C19orf67, CLEC18B, H2BC8, RP3-522J7.5, SOCS3,
CHCHD2P3, H2AC12, CTB-147N14.7, RP3-412A9.12, H2AC11, STAG3L1, ABCA7, IER2, CTB-147N14.4, AC006014.8, RP11-822E23.6, RNF123, RP11-182I10.1, TAS2R42, N4BP3, GREP1, RP11-20I23.3, KATNB1, OR10D4P, PSD, IL9RP4, ADGRL1, CLEC18A, NMNAT1P5, KRT8P42,
ACTN3, JUNB, SLC16A3, TONSL, RBMX2P4, MYLK2, MAFG, H2BC2P, FUT5, C5orf63, RP11-831F12.4, RP11-467P22.5, XXBAC-BPG111L9.11, NOTUM, RP11-12A20.6, PAICSP2, RP4-607J2.1, SLC9A3P3, PDIA2, GYG1P2, PNKP, KB-226F1.4, AC083822.2, AC138035.3, ADAMTSL4,
BRICD5, RP11-568G20.2, OBSCN-AS1, C8G, H4C8, RP1-168P16.3, BEST2, THOC6, INTS1, RP11-474C8.3, AANAT, MED6P1, TNFRSF12A, IFITM5, TMEM107, AP000936.5, H2AC19, BPIFB5P, NPW, PIEZO1, RAC3, IL17RC, NFKB2, DUS1L, HCFC1R1,
PKMYT1, FREY1, PLEKHF1, ST13P21, H2AC25, RP11-116B19.2, COL4A2, SPHK1, PRAP1, RP11-20E23.1, RP11-51E20.1, SNRPGP18, RANBP1, RP11-599B13.8, NAMPTP2, EME2, CYP2C19, OIT3, RP11-216L13.21, GUK1, BHLHA9, HCFC1, ARFRP1, C1DP5, SLC25A10,
RP11-169K17.2, OR52B1P, MAPK12, GPRASP3P1, H3C8, WDR74, EML3, UGT2B26P, RP11-762N20.1, FCSK, PRSS57, SLC4A2, PEX6, DUX4L13, CDC42EP2, RP11-138A23.1, LINGO3, DYNLT4, OPLAH, RPS6KL1, AC009502.1, LRRC14, GRK6, CH17-38B12.4, GPC5,
CSTPP1, H2AC17, BEGAIN, PCYT2, AP000593.5, RP11-365D23.2, RP1-223H12.5, FUT7, CIAO3, HDAC10, AC083855.5, TMEM91, TRIM51BP, RP11-104H15.12, NMRK2, H2AC21, HIPK4, H2AC20, H3C2, PAXBP1P1, CTB-180A7.8, ADGRB2, ZNF354B, PCNX3, PHB2,
AP5B1, CDT1, MARK2P17, MAPK11, RELT, FSCN2, ZFPM1, FASTKD4, H2AC14, PIM3, TRPM5, MYL5, RP1-34B20.21, STK11IP, ZNF123P, RP11-48B3.2, CYP2T1P, KRT19P4, ANKLE1, ASB17, SSR4P1, OVOL3, RP11-80N2.2, AHCYP7, CIMIP2A,
NUAK2, CIMAP1B, RP5-964H19.4, TTI2, TSC2, ABHD14A-ACY1, CCDC78, AP000350.7, AC140725.7, AC090283.3, RP11-184B22.2, FGFR4, LMF2, OR2T35, RAD9A, CTC-398G3.1, RP11-613E4.5, SHARPIN, SLC49A3, MRPS10P1, URAHP, APBA3, E4F1, FBXO41, TRIM11,
CASKIN1, F2, PLCXD1, DGAT1, AK3P5, ARHGAP23P1, TIGD5, RP11-137P24.5, ACY1, CDC27P2, RP11-117N2.2, KLHL17, RPL35AP3, PADI6, CTC-479C5.11, B4GALNT2P1, TBC1D3P6, CDC27P1, IGFALS, PNPLA6, MAGEA3, PPP1R16A, WDR90, AC026954.6, SH2D6
